GO term: positive regulation of macrophage fusion
Species: Macaca mulatta
Database: Gene Ontology annotations
Description: Any process that activates or increases the frequency, rate or extent of macrophage fusion.
Identifier: GO:0034241
Parent terms: is a regulation of macrophage fusion; is a positive regulation of syncytium formation by plasma membrane fusion
Regulates: positively regulates macrophage fusion
Aspect: biological process
Evidence codes: IBA biological aspect of ancestor; IEA electronic annotation

Genes annotated directly (4):
- ADAM9 (ADAM metallopeptidase domain 9): involved in, IEA
- DCSTAMP (dendrocyte expressed seven transmembrane protein): involved in, IEA
- TREM2 (triggering receptor expressed on myeloid cells 2): involved in, IEA
- TYROBP (transmembrane immune signaling adaptor TYROBP): involved in, IEA; IBA
